Organism: Macaca mulatta
Source: Gene Ontology annotations
Aspect: biological process
Evidence codes: IEA electronic annotation

Genes annotated directly (1):
- NFIB (nuclear factor I B): involved in, IEA

GO term: lung ciliated cell differentiation
The process in which a relatively unspecialized cell acquires specialized features of a lung ciliated cell. A lung ciliated cell is a specialized lung epithelial cell that contains cilia for moving substances released from lung secretory cells.
Identifier: GO:0061141
Parent terms: is a lung epithelial cell differentiation; is a multi-ciliated epithelial cell differentiation
